THYN1 (thymocyte nuclear protein 1)
Homo sapiens, ChEA3 tissue library, innate immunity

Content: genes co-expressed with the factor in samples of this tissue

Co-expressed genes (300):
FIBP, MRPS34, ACOT8, MEA1, POLR2G, TXN2, RNASEH2A, MRPL55, NDUFB10, PSMG3, RANGRF, MRPS16, ATP5IF1, AIP, NMRAL1, IGBP1, HDDC3, MRPL11, SUCLG1, ATP5PO, EXOSC1, COA3, SKIC8, BOLA1, ECSIT,
KLHDC3, HAUS1, EIF2B1, ZSWIM7, NSMCE1, SELENOH, ELP6, RPS5, MRPS18B, IDH3B, POLR3GL, TMEM101, RPL18, GRHPR, NDUFS3, ANAPC16, DGUOK, POLR1H, ATRAID, POP5, SNU13, MRPS21, STOML2, HIKESHI, ERI3,
XTBD1, NHP2, SIVA1, C19orf48P, PARK7, PGLS, LSM10, APRT, EXOSC7, UQCRC1, ATP5MC1, MRPL58, SNRNP40, RPUSD3, RPA2, FAU, RPL15, RNF7, DNAJC19, PSMB6, ISCA2, ATP5MC2, CUTC, PSMB3, UBL7,
SMIM20, TOMM22, RPS3, CZIB, COPZ1, TUFM, SLX1A, COX14, BRK1, NDUFB8, H4C3, RUVBL2, MRPS12, NAA38, COPS3, NDUFS7, VDAC3, ADSL, RPS14, EIF3K, ZNF581, TSTD1, ZNF32, SCRN2, ABHD11,
MRPL51, PARD6A, POP7, COPS6, CENPM, CLPP, GNB1L, RP11-423H2.1, SMIM19, MRPS7, CUTA, PSMB1, SNRNP25, MRPL16, SNRPD2, PIH1D1, RACK1, LSM7, WDR83OS, MRPL43, DUS2, SRI, NSUN5, GTF3A, RPS18,
SLC25A11, SNRPC, NAA10, EIF3F, NEDD8, ALKBH7, RPL13A, BABAM1, MRPS11, C16orf54, B9D2, TMEM223, CORO1A, LRRC75A, FLAD1, NDUFB7, DDX28, RP11-572P18.1, RPLP0, FARS2, MRPS18A, DUT, POLR2I, CYB561D2, RPL7,
PEX2, FOXRED1, MRPL10, PARL, NUBP2, PFDN5, H2AZ1, RPA3, RPS12, COMMD8, WDR54, ANAPC11, STYXL1, PPIAP22, ABT1, EXOSC5, PSMB10, ZNF511, TMEM242, SNRPE, ECH1, COX4I1, RPSA, SLC39A3, CHLSN,
PPCDC, SUPT4H1, VPS28, SNRPG, OIP5, RFC2, ICAM2, DALRD3, CDK5RAP1, EIPR1, SRP14, COX5A, PIGU, PMF1, NELFE, MTIF3, RPP21, DPY30, RPS3A, RPL10A, CNPY2, DGCR6L, GPS1, SMIM26, MPG,
ZDHHC12, RPL31, PYCARD, RPL8, POLR3K, DHRS7B, HPF1, COX15, METTL5, OSGEP, DTYMK, MDP1, NTMT1, POLR2F, NDUFV2, HAUS4, MPST, MRPL13, TMEM179B, RPL29, VPS25, NDUFAB1, MRPL34, GSTP1, RBX1,
PTRHD1, HMBS, HMGN2, NUDT16L1, RWDD2B, MRPS15, EIF3G, UQCC3, NDUFS8, RTRAF, SHMT2, SAMM50, PSMD4, RPS15, SNAP47, NDUFA12, MCEE, RPL10P3, NDUFS4, MTCH2, CCDC51, EEF1D, METTL23, HAX1, RPS16,
LAMTOR4, EIF3L, HMGB1P5, SNUPN, RPL13, MRPS33, UQCRQ, HAUS7, YDJC, LCMT1, DHPS, IL16, STX10, MRM2, CHMP4A, NT5C, MGMT, MPI, IDH3G, RPL3, NDUFS5, AC005480.1, SLC25A5, RFT1, MROH8,
MLST8, CNBP, NOSIP, ZNF524, C11orf98, LYPLAL1, RP11-20O24.4, ZCCHC17, LEPROTL1, COMMD6, GFUS, HINT1, IFT25, BRAT1, TRAPPC2L, TRAIP, TRPT1, JMJD7, COG4, PSME1, ATP23, STK16, WASHC3, PSMC5, HSD17B10
